cell-cell adhesion mediator activity
Homo sapiens, miEAA, miRPathDB GO Molecular function mature

microRNAs (2):
hsa-miR-155-5p hsa-miR-140-5p
